Organism: Candida parapsilosis CDC317
Source: Gene Ontology annotations
Aspect: biological process
Evidence codes: IEA electronic annotation

Genes annotated directly: acts upstream of or within, IEA (4):
- BUB1 (protein kinase)
- HHT2 (histone)
- HHT21 (Hht21p)
- IPL1 (aurora kinase)

GO term: mitotic sister chromatid biorientation
The mitotic cell cycle process in which sister chromatids establish stable, end-on attachments to the plus ends of microtubules emanating from opposite spindle poles, oriented such that separation can proceed. This is the final step in metaphase plate congression.
Identifier: GO:1990758
Parent terms: is a sister chromatid biorientation; is a attachment of mitotic spindle microtubules to kinetochore
